Disease: autosomal dominant distal hereditary motor neuronopathy 9
Species: Mus musculus
Database: Alliance of Genome Resources disease annotations
Description: An autosomal domiant distal hereditary motor neuronopathy that is characterized by juvenile onset of slowly progressive distal muscle weakness and atrophy affecting both the lower and upper limbs that has material basis in heterozygous mutation in the WARS gene on 14q32.2.
Identifier: DOID:0111212
Synonyms: DHMN9; distal hereditary motor neuronopathy type 9; distal hereditary motor neuronopathy type IX; distal hereditary motor neuropathy type IX; HMN9; HMND9
Parent terms: is a autosomal dominant distal hereditary motor neuronopathy
Evidence codes: IEA electronic annotation

Associated genes (1):
- Wars1 (tryptophanyl-tRNA synthetase1): implicated via orthology, IEA based on WARS1 (Hsa)
